GO term: regulation of cell size
Species: Xenopus tropicalis
Database: Gene Ontology annotations
Description: Any process that modulates the size of a cell.
Identifier: GO:0008361
Synonyms: cell size control
Parent terms: is a regulation of cellular component size
Child terms with annotated genes: cell volume homeostasis (8); positive regulation of cell size (1); regulation of extent of cell growth (7)
Aspect: biological process
Evidence codes: IBA biological aspect of ancestor; IDA direct assay; IEA electronic annotation; ISS sequence or structural similarity

Genes annotated directly (6):
- arhgap35 (Rho GTPase activating protein 35): involved in, IBA
- mtor (mechanistic target of rapamycin kinase): acts upstream of or within, IEA
- arhgap5 (Rho GTPase activating protein 5): involved in, IBA
- lamtor5 (late endosomal/lysosomal adaptor, MAPK and MTOR activator 5): acts upstream of or within, ISS
- lamtor4 (late endosomal/lysosomal adaptor, MAPK and MTOR activator 4): acts upstream of or within, ISS
- kpna1 (karyopherin alpha 1): acts upstream of or within, IDA (occurs in cytoplasm) PMID:30639102

Further genes annotated to more specific terms (16):
ulk1, LOC101734770, prr16, LOC100487834, lrrc8e, plxna4, wnk3, aqp12a, clns1a, aqp11, zfyve27, dbnl, XB5993457, ulk2, aqp4, dbn1
